IRE1-mediated unfolded protein response
Arabidopsis thaliana, Gene Ontology annotations

The series of molecular signals mediated by the endoplasmic reticulum stress sensor IRE1 (Inositol-requiring transmembrane kinase/endonuclease). Begins with activation of IRE1 in response to endoplasmic reticulum (ER) stress, and ends with regulation of a downstream cellular process, e.g. transcription. One target of activated IRE1 is the transcription factor HAC1 in yeast, or XBP1 in mammals; IRE1 cleaves an intron of a mRNA coding for HAC1/XBP1 to generate an activated HAC1/XBP1 transcription factor, which controls the up regulation of UPR-related genes. At least in mammals, IRE1 can also signal through additional intracellular pathways including JNK and NF-kappaB.

Identifier: GO:0036498
Synonyms: endoplasmic reticulum unfolded protein response; IRE1 signaling; IRE1 branch of UPR; UPR signaling by IRE1 stress sensor
Parent terms: is a endoplasmic reticulum unfolded protein response
Aspect: biological process
Evidence codes: IBA biological aspect of ancestor

Genes annotated directly (3):
- AT3G11870 (Endoribonuclease/protein kinase IRE1-like protein): involved in, IBA
- IRE1-1 (inositol requiring 1-1): involved in, IBA
- IRE1A (Endoribonuclease/protein kinase IRE1-like protein): involved in, IBA
